CALHM2 (Homo sapiens): relations recorded in MSigDB transcription factor motif sets

CALHM2 has its expression controlled by ETV4; GTF3A; PAX4; SPI1.